# V5L.pp

Organism: Caenorhabditis elegans
Source: Alliance of Genome Resources curated wild-type expression

post-embryonic cell of pedigree V5L.pp

Genes expressed here (1):
- ztf-6 (Zinc finger protein ztf-6): (L1 larva Ce, in situ reporter) PMID:29301976; (L2 larva Ce, in situ reporter) PMID:29301976

Identifier: WBbt:0007452
Parent terms: is a post-embryonic cell
